Organism: Xenopus laevis
Source: Alliance of Genome Resources disease annotations
Evidence codes: IEA electronic annotation

Associated genes (2):
- gata1.S (GATA binding protein 1 S homeolog): implicated via orthology, IEA based on GATA1 (Hsa)
- gata1.L (GATA binding protein 1 L homeolog): implicated via orthology, IEA based on GATA1 (Hsa)

Disease: X-linked thrombocytopenia with beta-thalassemia
A hematopoietic system disease characterized by variable thrombocytopenia, hemolytic anemia, splenomegaly, and abnormalities in hemoglobin chain synthesis resulting in imbalance between the alpha and beta chains that has material basis in homozygous or hemizygous missense mutation in the DNA binding domain of the GATA1 gene on chromosome Xp11.23.
Identifier: DOID:0111767
Synonyms: beta-thalassemia-X-linked thrombocytopenia syndrome; thrombocytopenia, platelet dysfunction, hemolysis, and imbalanced globin synthesis; XLTT
Parent terms: is a X-linked recessive disease; is a beta thalassemia; is a thrombocytopenia; is a Hemolysis
